# ventricular cardiac muscle tissue morphogenesis

Organism: Xenopus laevis
Source: Gene Ontology annotations
Aspect: biological process
Evidence codes: ISA sequence alignment

The process in which the anatomical structures of cardiac ventricle muscle is generated and organized.

Genes annotated directly (1):
- fkbp1a.L (FKBP prolyl isomerase 1A L homeolog): acts upstream of or within, ISA PMID:11341768

Identifier: GO:0055010
Synonyms: cardiac ventricle muscle morphogenesis; ventricular heart muscle morphogenesis
Parent terms: is a cardiac muscle tissue morphogenesis; part of cardiac ventricle morphogenesis; part of ventricular cardiac muscle tissue development
